microRNA set: GO0048712 negative regulation of astrocyte differentiation
Species: Homo sapiens
Database: miEAA, miRWalk GO mature

microRNAs (30):
hsa-miR-19b-3p hsa-miR-16-5p hsa-miR-340-5p hsa-miR-27a-3p hsa-miR-20a-3p hsa-miR-324-3p hsa-miR-590-3p hsa-miR-29c-3p hsa-miR-370-3p hsa-miR-148b-3p hsa-miR-192-5p hsa-miR-9-5p hsa-miR-202-3p hsa-miR-335-5p hsa-miR-1-3p hsa-miR-193b-3p hsa-miR-29b-3p hsa-miR-19a-3p hsa-miR-10b-5p hsa-let-7e-5p hsa-miR-124-3p hsa-miR-101-3p hsa-miR-34c-5p hsa-miR-29a-3p hsa-miR-186-5p
hsa-miR-222-3p hsa-miR-34a-5p hsa-miR-34b-3p hsa-let-7b-5p hsa-miR-7-5p
